Isocarbophos
Homo sapiens, DSigDB

Evidence: PubChem bioassay activity

Targets (1):
- AHR (aryl hydrocarbon receptor): AhR Potency (uM) 43.2771 uM
